Organism: Mus musculus
Source: Gene Ontology annotations
Aspect: biological process
Evidence codes: IMP mutant phenotype

Genes annotated directly (1):
- Chd7 (chromodomain helicase DNA binding protein 7): acts upstream of or within, IMP PMID:26102480

GO term: right ventricular compact myocardium morphogenesis
The process in which the anatomical structures of the right ventricular compact myocardium are generated and organized.
Identifier: GO:0003226
Parent terms: is a right ventricular cardiac muscle tissue morphogenesis; is a ventricular compact myocardium morphogenesis
